Organism: Rattus norvegicus
Source: Gene Ontology annotations
Aspect: biological process
Evidence codes: IDA direct assay; IMP mutant phenotype; TAS traceable author statement

Genes annotated directly (3):
- Gcg (glucagon): involved in, TAS PMID:6548696
- Mtor (mechanistic target of rapamycin kinase): involved in, IDA PMID:17142137; IMP PMID:17142137
- Nr1h4 (nuclear receptor subfamily 1, group H, member 4): involved in, IMP PMID:15564327

Further genes annotated to more specific terms (211):
Acacb, Acadm, Actn3, Adcy10, Adcyap1r1, Adipoq, Adipor1, Adora2b, Adra1b, Akt1, Akt2, Aldob, Ap2a1, App, Arl2, Arnt, Arpp19, Arrb1, Avpr1a, Avpr1b, Bckdk, C1qtnf1, C1qtnf12, C1qtnf2, C1qtnf3,
Cbfa2t3, Cd36, Cd36l1, Clk2, Cltc, Creb1, Cry1, Ctdspl2, Cyp2j4, Ddb1, Ddit4, Dgat2, Dgkq, Dyrk2, Egf, Eif6, Enpp1, Ep300, Epm2aip1, Erfe, Esrrb, Fbp1, Fgl1, Flcn, Foxk1,
Foxk2, Foxo1, Gck, Gfpt1, Git1, Gnb3, Gnmt, Gpd1, Gper1, Gpld1, Gpt, Grb10, Grk2, Gsk3b, Has2, Hdac4, Hif1a, Hmgb1, Hnf4a, Hsd11b1, Htr2a, Ier3, Ifng, Igf1, Igf2,
Igfbp3, Igfbp4, Il3, Il6, Inpp5k, Ins2, Insr, Irs1, Irs2, Jmjd8, Kat2a, Kat2b, Khk, Lep, Lepr, Lhcgr, LOC120093063, LOC134486712, Mas1, Mif, Mir1, Mir143, Mir15b, Mir195, Mir1a-1,
Mlxipl, Mlycd, Mst1, Mtch2, Mtcl2, Mup4l1, Myc, Myh9, Myog, Ncoa2, Ncor1, Nfe2l1, Nfkb1, Nkx1-1, Nln, Nnmt, Nr0b1, Nr3c1, Ntsr1, Nupr1, Obp2a, Ogt, Oprm1, P2rx7, P2ry1,
P2ry6, Pask, Pdgfb, Pdk1, Pdk2, Pdk3, Pdk4, Pfkfb1, Pfkfb3, Pgp, Phka1, Phkb, Phkg2, Plcd1, Plek, Pmaip1, Pomc, Pou1f1, Ppara, Ppargc1a, Ppp1ca, Ppp1cb, Ppp1r3a, Ppp1r3b, Ppp1r3c,
Ppp1r3d, Ppp1r3e, Ppp1r3f, Ppp1r3g, Ppp2ca, Ppp4r3a, Ppp4r3b, Prkaa1, Prkaa2, Prkaca, Prkag1, Prkag2, Prkag3, Prkg1, Prxl2c, Psen1, Ptafr, Ptger4, Pth, Pth1r, Ptpn2, Ranbp2, Rgn, Rora, Rorc,
Scarb2, Serpina12, Sesn2, Sik1, Sirt1, Sirt6, Sirt7, Slc25a12, Slc2a6, Slc35b4, Slc45a3, Slc4a1, Slc4a4, Smpd3, Snca, Sorbs1, Src, Stat3, Stk11, Supt20h, Tcf7l2, Tff3, Tgfb1, Tigar, Tox4,
Tp53, Trex1, Trim63, Uchl1, Usp7, Wdr5, Zbtb20, Zbtb7a, Zfp692, Zfp92, Zmpste24

GO term: regulation of carbohydrate metabolic process
Any process that modulates the frequency, rate or extent of the chemical reactions and pathways involving carbohydrates.
Identifier: GO:0006109
Synonyms: regulation of carbohydrate metabolism
Parent terms: is a regulation of primary metabolic process
Regulates: regulates carbohydrate metabolic process
Child terms with annotated genes: regulation of glucose metabolic process (123); regulation of polysaccharide metabolic process (58); regulation of carbohydrate biosynthetic process (131); regulation of carbohydrate catabolic process (78); negative regulation of carbohydrate metabolic process (65); positive regulation of carbohydrate metabolic process (104)
